# IKBKE (inhibitor of nuclear factor kappa B kinase subunit epsilon)

Organism: Homo sapiens
Source: KEA3, Cheng.KSIN library
Content: kinase-substrate interactions compiled by Cheng and colleagues

Substrates (6):
- NFKBIA (NFKB inhibitor alpha)
- PELI1 (pellino E3 ubiquitin protein ligase 1)
- IRF3 (interferon regulatory factor 3)
- ESR1 (estrogen receptor 1)
- IRF7 (interferon regulatory factor 7)
- RELA (RELA proto-oncogene, NF-kB subunit)
